Gene set: GOBP_HEPARIN_PROTEOGLYCAN_METABOLIC_PROCESS
Species: Mus musculus
Database: MSigDB 2026.2.Mm, GO biological process
Description: heparin proteoglycan metabolic process
Exact source: GO:0030202

Members (16):
- Angpt1 (angiopoietin 1)
- Ext1 (exostosin glycosyltransferase 1)
- Ext2 (exostosin glycosyltransferase 2)
- Glce (glucuronyl C5-epimerase)
- Hpse (heparanase)
- Hs2st1 (heparan sulfate 2-O-sulfotransferase 1)
- Hs3st3a1 (heparan sulfate (glucosamine) 3-O-sulfotransferase 3A1)
- Hs3st3b1 (heparan sulfate (glucosamine) 3-O-sulfotransferase 3B1)
- Idua (iduronidase, alpha-L)
- Naglu (alpha-N-acetylglucosaminidase (Sanfilippo disease IIIB))
- Ndst1 (N-deacetylase/N-sulfotransferase (heparan glucosaminyl) 1)
- Ndst2 (N-deacetylase/N-sulfotransferase (heparan glucosaminyl) 2)
- Ndst3 (N-deacetylase/N-sulfotransferase (heparan glucosaminyl) 3)
- Ndst4 (N-deacetylase/N-sulfotransferase (heparin glucosaminyl) 4)
- Slc10a7 (solute carrier family 10 (sodium/bile acid cotransporter family), member 7)
- Xylt2 (xylosyltransferase II)
